Organism: Saccharomyces cerevisiae
Source: YeastCyc, ConsensusPathDB

Genes (4):
GPD1, GPD2, GPP1, GPP2

Pathway: glycerol biosynthesis
